# spdl-1

Organism: Caenorhabditis elegans
Source: WormEnrichr library PPI Hubs BioGRID 2018
Set type: interaction partners of the named gene

Genes (10):
aspm-1, cogc-3, gei-4, kxd-1, mpk-1, npp-7, pat-12, spdl-1, uso-1, zyg-1
